cell-cell adhesion
Mus musculus, miEAA, miRPathDB GO Biological process mature

microRNAs (10):
mmu-miR-125b-2-3p, mmu-miR-148a-3p, mmu-miR-148b-3p, mmu-miR-152-3p, mmu-miR-1904, mmu-miR-1960, mmu-miR-208a-3p, mmu-miR-208b-3p, mmu-miR-378a-3p, mmu-miR-544-3p
